PFOCR Pathways 2023
Organism: Homo sapiens
Source: Enrichr
Each entry lists genes read from a pathway figure of a published paper.

## PMC4959648 F1
Genes: NDUFS7, NDUFS1, COX6C, NDUFV2, NDUFV1, COX6C2

## PMC3601265 F2
Genes: IL7, IL10, TH, IL15, PIGA, TNF, IL2

## PMC4960093 F3
Genes: MYC, BCL2, BAX, TP53, HIF1A

## PMC4961262 F1
Genes: TBX1, FGF8, SHH, TH, TBXT, FGFR1

## PMC6962451 F5
Genes: RXRA, PPARA, ELF4, ATM, PTEN, BRCA1, MTOR, LPA

## PMC7654982 F1
Genes: DHH, SHH, SMO, SUFU, IHH, PTCH1

## PMC4962009 F1
Genes: CDK6, CDK4, CDK2, ATM, CDK1, ATR

## PMC4963239 F4
Genes: MYD88, MED12, MED23, MED15, TRAF3, IRF7, MED17

## PMC6954967 F3
Genes: MEF2D, PLCB4, PPP1R12A, CACNA1C, PDE2A, ITPR1

## PMC4964491 F3
Genes: MYD88, FLII, TRAF6, LRRFIP2, TLR4

## PMC4964743 F3
Genes: AR, USP8, NEDD4, PTEN, GRB2, MTOR

## PMC4965903 F1
Genes: TSLP, PTEN, MTOR, JAK1, JAK2

## PMC4966762 F1
Genes: SRC, GSK3B, CAT, ILK, EGFR

## PMC3533650 F10
Genes: LDHA, CITED2, MYC, PTEN, PDK1, MTOR, HK2

## PMC7040094 F1
Genes: SAP130, CLEC12A, CARD9, CLEC9A, MALT1

## PMC4968084 F3
Genes: IRF1, STAT1, IFNG, JAK1, JAK2

## PMC4968087 F7
Genes: PARP1, BAX, SIRT1, SIRT2, MDM2

## PMC4968756 F7
Genes: ZRANB3, HLTF, MRE11, RAD18, POLI

## PMC4969098 F3
Genes: IL21, STAT1, IRF4, STAT3, STAT4, MTOR

## PMC4969253 F1
Genes: ACTA2, SRF, FGF10, DKK1, MYH11

## PMC4970276 F8
Genes: BTG2, GLIPR1, ERBB2, PRMT5, ERBB3

## PMC4970609 F10
Genes: AKT1, IGF1, IGF2, PDK1, BACH1

## PMC2778737 F4
Genes: RET, TLE4, WNT11, CITED1, FOXD1, SIX2, WNT4

## PMC4971811 F7
Genes: MYD88, IL6, STAT3, TRAF6, TIRAP, TLR4, JAK2

## PMC5727251 F4
Genes: WIF1, LRP6, LRP5, NOTUM, SOST

## PMC4972113 F1
Genes: EPB41L5, MVP, HMGCR, GGT2P, ARF6

## PMC4973221 F3
Genes: PC, RPIA, PCX, PGAM1, CRPPA, PGM2, PGM1, SDHA

## PMC5597247 F1
Genes: LDHA, MEIS1, STAT3, MYC, UCP2, MITF, HIF1A, ALDOA

## PMC4973584 F1
Genes: GSK3B, APC, LMX1B, CCND1, WNT1

## PMC3825669 F4
Genes: CASP9, TH, LRRK2, HTRA2, CASP3, KY, SNCA

## PMC4975441 F4
Genes: SOCS3, EPO, CISH, EPOR, JAK2

## PMC4975441 F8
Genes: SOCS3, EPO, CISH, EPOR, JAK2

## PMC4975578 F2
Genes: TH, IL15, IFNG, JAK3, MICA

## PMC3855473 F1
Genes: CD28, REL, TAB2, TAB1, PIN1, MALT1

## PMC4977841 F1
Genes: SHH, SMO, SUFU, GLI2, GLI1

## PMC4978554 F1
Genes: CD86, APC, CD80, CD28, CTLA4

## PMC4979424 F8
Genes: LAMP1, LRP1, ATG16L1, RAC1, EEA1

## PMC4979452 F3
Genes: CALHM2, NOG, FXYD2, NFATC3, CACNG1, SNAP29, CFTR, CAPS

## PMC4979999 F6
Genes: IGFBP3, PTEN, IGF1, IGF1R, MDM2

## PMC4980033 F3
Genes: POM121, PIGQ, TPR, NUP214, NDC1, HK1, GPI

